Compounds and their targets, Probes & Drugs
Organism: Homo sapiens

Diethylnorspermine: GLA (biochemical pActivity 4.3); KMT2A (biochemical pActivity 4.45); MEN1 (biochemical pActivity 4.45)
PD232768: GLA (biochemical pActivity 4.35)
FOLIC ACID: GLA (biochemical pActivity 4.35); HPGD (biochemical pActivity 4.5)
PD053755: GLA (biochemical pActivity 4.45); GAA (biochemical pActivity 4.45)
BAMNIDAZOLE: GLA (biochemical pActivity 4.5)
WAY-314481: GLA (biochemical pActivity 4.5); LMNA (biochemical pActivity 4.45)
PD039309: GLA (biochemical pActivity 4.9)
HNMPA-(AM)3: GLA (biochemical pActivity 5.05)
BUTENONE: GLA (biochemical pActivity 5.15)
PD231938: GLA (biochemical pActivity 5.95); IMPA1 (biochemical pActivity 6.2); TSHR (biochemical pActivity 4.7)
WAY-643585: GLA (biochemical pActivity 6.1)
IPAMORELIN: GLA (biochemical pActivity 6.1); THRB (biochemical pActivity 7.15); GHSR (modulator)
PD194073: GLA (inhibitor; covalent)
PD194075: GLA (inhibitor; covalent)
PD194077: GLA (inhibitor; covalent)
N-Octyl-4-epi-beta-valienamine: GLB1 (biochemical pActivity 6.52); GBA1 (biochemical pActivity 4.08)
ivermectin: GLC-2 (binding agent); GLC-1 (binding agent); GLUCLX (activator)
PD195253: GLGE1 (inhibitor; covalent)
WAY-354565: GLI1 (biochemical pActivity 4.91)
PD227300: GLI1 (biochemical pActivity 5.07)
PD226152: GLI1 (biochemical pActivity 5.09); RORC (biochemical pActivity 5.05)
WAY-386508: GLI1 (biochemical pActivity 5.26)
PD226909: GLI1 (biochemical pActivity 5.37)
ML340 Analog: GLI1 (biochemical pActivity 7.3)
ML340: GLI1 (biochemical pActivity 7.52)
Lycorine: GLI1 (cellular pActivity 4.72)
GLUTAMINE HYDROXAMATE: GLMS (inhibitor)
Glucosamine 6-Phosphate: GLMS (inhibitor)
PD060047: GLMS (inhibitor)
PD188272: GLO1 (biochemical pActivity 4.17)
PD217585: GLO1 (biochemical pActivity 5.14); SLC40A1 (cellular pActivity 6.38)
PD217473: GLO1 (biochemical pActivity 5.16); SLC40A1 (cellular pActivity 5.82)
S-p-bromobenzyl glutatione: GLO1 (biochemical pActivity 5.22)
PD187039: GLO1 (biochemical pActivity 5.31); NFKBIA (cellular pActivity 5.16); RELA (cellular pActivity 5.44)
WAY-381794: GLO1 (biochemical pActivity 5.47)
WAY-621464: GLO1 (biochemical pActivity 5.5)
TLSC702: GLO1 (biochemical pActivity 5.7)
Glyoxalase I inhibitor 5: GLO1 (biochemical pActivity 5.89)
PD188263: GLO1 (biochemical pActivity 5.93)
Glyoxalase I inhibitor 6: GLO1 (biochemical pActivity 5.95)
